# Natural killer cell, Blood

Organism: Homo sapiens
Source: CellMarker 2.0
Tissue: Blood
Condition: normal

Marker genes (56):
- CD79B (CD79b molecule): experiment (PMID 34691592)
- CD158e1e2: experiment (PMID 34003794)
- 2DS2: experiment (PMID 34003794)
- IL10 (interleukin 10): reported as IL-10; experiment (PMID 34335578)
- TMIGD2 (transmembrane and immunoglobulin domain containing 2): reported as CD28H; experiment (PMID 31018957)
- GZMB (granzyme B): experiment (PMID 33674591)
- KLRC2 (killer cell lectin like receptor C2): reported as NKG2C; experiment (PMID 34003794, 34326311)
- PTGDR2 (prostaglandin D2 receptor 2): experiment (PMID 34003794)
- CD158b1b2j: experiment (PMID 34003794)
- FOS (Fos proto-oncogene, AP-1 transcription factor subunit): review (PMID 34861544)
- NCAM1 (neural cell adhesion molecule 1): reported as CD56; company (PMID ); experiment (PMID 23688120, 23997950, 29610856, 30873150, 31130961, 31291030, 31338093, 31402918, 31439679, 31471299, 32377375, 32717179); review (PMID 32296420, 34691080, 35116020)
- CD4 (CD4 molecule): experiment (PMID 32377375, 32717179, 34975879)
- PDCD1 (programmed cell death 1): reported as PD-1; experiment (PMID 34003794)
- KIR2DL2 (killer cell immunoglobulin like receptor, two Ig domains and long cytoplasmic tail 2): experiment (PMID 34003794)
- NCR1 (natural cytotoxicity triggering receptor 1): experiment (PMID 34899693); review (PMID 34893640)
- CD158e: experiment (PMID 34003794)
- GZMK (granzyme K): experiment (PMID 35069597); review (PMID 34861544)
- DUSP1 (dual specificity phosphatase 1): review (PMID 34861544)
- GNLY (granulysin): experiment (PMID 32286626, 32554932, 33674591, 33827925, 35027754); review (PMID 34785648)
- CD160 (CD160 molecule): experiment (PMID 34695836)
- PTPRC (protein tyrosine phosphatase receptor type C): reported as CD45; experiment (PMID 33224147)
- KIR2DS1 (killer cell immunoglobulin like receptor, two Ig domains and short cytoplasmic tail 1): experiment (PMID 34003794)
- CD44 (CD44 molecule (IN blood group)): review (PMID 34861544)
- CD69 (CD69 molecule): review (PMID 34861544)
- IFN-γ: experiment (PMID 34335578)
- XCL2 (X-C motif chemokine ligand 2): experiment (PMID 35061012)
- ITGAM (integrin subunit alpha M): experiment (PMID 29610856)
- JUN (Jun proto-oncogene, AP-1 transcription factor subunit): review (PMID 34861544)
- FGFBP2 (fibroblast growth factor binding protein 2): experiment (PMID 34326311, 35061012)
- KLRF1 (killer cell lectin like receptor F1): experiment (PMID 32783921, 34695836)
- CD247 (CD247 molecule): experiment (PMID 33674591)
- FCGR3A (Fc gamma receptor IIIa): reported as CD16; experiment (PMID 23688120, 29610856, 31681279, 33178177, 33224147, 33569058, 34003794, 34484194, 34899693, 35061012, 35185925); review (PMID 35048186)
- SPON2 (spondin 2): experiment (PMID 33472616, 35061012)
- CXCL10 (C-X-C motif chemokine ligand 10): reported as IP-10; experiment (PMID 34335578)
- CD8A (CD8 subunit alpha): reported as CD8; experiment (PMID 32377375, 32717179, 34003794, 34975879)
- KLRD1 (killer cell lectin like receptor D1): reported as CD94; experiment (PMID 29123958, 29610856, 34695836)
- NCR3 (natural cytotoxicity triggering receptor 3): reported as NKp30; experiment (PMID 34003794)
- XCL1 (X-C motif chemokine ligand 1): experiment (PMID 32783921, 35061012, 35069597); review (PMID 34861544)
- CD3D (CD3 delta subunit of T-cell receptor complex): experiment (PMID 33352111, 35027754)
- CD19 (CD19 molecule): experiment (PMID 29610856)
- CD3E (CD3 epsilon subunit of T-cell receptor complex): experiment (PMID 32377375)
- IL7R (interleukin 7 receptor): reported as CD127; experiment (PMID 34003794); review (PMID 34861544)
- 2DL3: experiment (PMID 34003794)
- SELL (selectin L): review (PMID 34861544)
- KLRC1 (killer cell lectin like receptor C1): reported as NKG2A; experiment (PMID 29610856, 34003794); review (PMID 34861544)
- KIT (KIT proto-oncogene, receptor tyrosine kinase): reported as CD117; experiment (PMID 34003794)
- CD3: company (PMID ); experiment (PMID 23997950, 29610856, 32717179, 33178177, 34335578, 34484194, 34975879)
- IL2RB (interleukin 2 receptor subunit beta): experiment (PMID 33352111)
- KLRB1 (killer cell lectin like receptor B1): reported as CD161; experiment (PMID 31776292, 34521850)
- CD96 (CD96 molecule): experiment (PMID 33352111)
- NKG7 (natural killer cell granule protein 7): experiment (PMID 32554932, 33155517, 34521850, 34531370, 35027754); review (PMID 34521820, 34785648)
- B3GAT1 (beta-1,3-glucuronyltransferase 1): reported as CD57; experiment (PMID 31402918, 31440240, 34003794); review (PMID 33060840, 33239726)
- CD2 (CD2 molecule): experiment (PMID 29610856)
- TNF-α: experiment (PMID 34335578)
- MKI67 (marker of proliferation Ki-67): experiment (PMID 34531370)
- CD7 (CD7 molecule): experiment (PMID 31402918, 34695836)

Cell Ontology: CL:0000623
Papers: Diurnal redistribution of human lymphocytes and their temporal associations with salivary cortisol. Chronobiology international 2013 (PMID 23688120) | Interferon- alpha -Induced Changes to Natural Killer Cells Are Associated with the Treatment Outcomes in Patients with HCV Infections. Hepatitis research and treatment 2013 (PMID 23997950) | Expression of CD94 by ex vivo-differentiated NK cells correlates with the in vitro and in vivo acquisition of cytotoxic features. Oncoimmunology 2017 (PMID 29123958) | Natural Killer Cell Inhibition by HLA-E Molecules on Induced Pluripotent Stem Cell-Derived Retinal Pigment Epithelial Cells. Investigative ophthalmology & visual science 2018 (PMID 29610856) | Sex Differences in Older Adults' Immune Responses to Seasonal Influenza Vaccination. Frontiers in immunology 2019 (PMID 30873150) | CD28 Homolog Is a Strong Activator of Natural Killer Cells for Lysis of B7H7 + Tumor Cells. Cancer immunology research 2019 (PMID 31018957) | Mass Cytometry Identifies Distinct Subsets of Regulatory T Cells and Natural Killer Cells Associated With High Risk for Type 1 Diabetes. Frontiers in immunology 2019 (PMID 31130961) | Soluble ST2 links inflammation to outcome after subarachnoid hemorrhage. Annals of neurology 2019 (PMID 31291030)
